ERBB2 signaling pathway
Sus scrofa, Gene Ontology annotations

The series of molecular signals initiated by binding of a ligand to the tyrosine kinase receptor ERBB2 on the surface of a cell. The pathway ends with regulation of a downstream cellular process, e.g. transcription. ERBB2 receptors are themselves unable to bind to ligands, but act as a signal-amplifying tyrosine kinase within a heterodimeric pair.

Identifier: GO:0038128
Synonyms: ERBB2 signalling pathway; HER2 signaling pathway; NEU signaling; receptor tyrosine-protein kinase erbB-2 signaling pathway
Parent terms: is a ERBB signaling pathway
Child terms with annotated genes: ERBB2-ERBB3 signaling pathway (5); ERBB2-EGFR signaling pathway (6); ERBB2-ERBB4 signaling pathway (4)
Aspect: biological process
Evidence codes: IBA biological aspect of ancestor; IEA electronic annotation

Genes annotated directly (3):
- CPNE3 (copine 3): involved in, IBA
- ERBB2 (erb-b2 receptor tyrosine kinase 2): involved in, IEA
- PTPRR (protein tyrosine phosphatase receptor type R): involved in, IEA

Further genes annotated to more specific terms (10):
ERBB3 EREG HBEGF ERBB4 RAF1 MAPK3 EGFR TGFA MAP2K1 EGF
